GO term: transmembrane signaling receptor activity
Species: Rattus norvegicus
Database: Gene Ontology annotations
Description: Combining with an extracellular or intracellular signal and transmitting the signal from one side of the membrane to the other to initiate a change in cell activity or state as part of signal transduction.
Identifier: GO:0004888
Synonyms: transmembrane signalling receptor activity
Parent terms: is a signaling receptor activity
Child terms with annotated genes: opsonin receptor activity (4); complement receptor activity (9); cytokine receptor activity (99); G protein-coupled receptor activity (1881); olfactory receptor activity (1271); osmosensor activity (7); death receptor activity (9); netrin receptor activity (6); axon guidance receptor activity (11); glutamate receptor activity (27); hedgehog receptor activity (3); sulfonylurea receptor activity (2); taste receptor activity (41); acetylcholine receptor activity (18); nucleotide receptor activity (19); latrotoxin receptor activity (1); GABA receptor activity (23); semaphorin receptor activity (13); transmembrane receptor protein phosphatase activity (5); transmembrane receptor protein kinase activity (76); immunoglobulin receptor activity (12); MHC class I receptor activity (11); MHC class Ib receptor activity (5); MHC class II receptor activity (4); apolipoprotein A-I receptor activity (2); reelin receptor activity (2); collagen receptor activity (6); neuregulin receptor activity (3); Wnt receptor activity (15); serotonin receptor activity (3); mechanoreceptor activity (1)
Aspect: molecular function
Further genes annotated only to more specific terms: 2053
Evidence codes: IBA biological aspect of ancestor; IDA direct assay; IEA electronic annotation; ISO sequence orthology; ISS sequence or structural similarity; NAS non-traceable author statement; TAS traceable author statement

Genes annotated directly (23):
- Notch1 (notch receptor 1): enables, IDA PMID:7697721; IEA; ISO
- Lgr5 (leucine rich repeat containing G protein coupled receptor 5): enables, ISS; IEA; ISO
- Cd3e (CD3 epsilon subunit of T-cell receptor complex): enables, IEA; IBA; ISO
- Nfam1 (NFAT activating protein with ITAM motif 1): enables, IEA; IBA; ISO
- Lmbr1l (limb development membrane protein 1-like): enables, IBA; IEA; ISO
- Mrc1 (mannose receptor, C type 1): enables, IBA; IEA; ISO
- Cd3d (CD3 delta subunit of T-cell receptor complex): enables, IEA; IBA
- Tlr6 (toll-like receptor 6): contributes to, IEA; ISO | enables, TAS PMID:15623512; IEA
- Prom2 (prominin 2): enables, TAS PMID:12446606
- Fas (Fas cell surface death receptor): enables, NAS PMID:7507668; IEA
- Cd79a (CD79a molecule): contributes to, IBA; ISO | enables, IEA; ISO
- Cd3g (CD3 gamma subunit of T-cell receptor complex): enables, IEA; ISS; IBA; ISO
- Lag3 (lymphocyte activating 3): enables, ISS; IBA; IEA; ISO
- Gpr158 (G protein-coupled receptor 158): enables, ISS; ISO
- Edar (ectodysplasin-A receptor): enables, IBA; IEA; ISO
- Trpv1 (transient receptor potential cation channel, subfamily V, member 1): enables, IDA PMID:17582331
- Tlr2 (toll-like receptor 2): contributes to, ISO | enables, IEA
- Slc22a17 (solute carrier family 22, member 17): enables, ISS; ISO
- Klre1 (killer cell lectin like receptor E1): enables, IBA; IEA
- Cd79b (CD79b molecule): contributes to, IBA | enables, IEA; ISO
- Cd28 (Cd28 molecule): enables, ISS; ISO
- Lgr4 (leucine-rich repeat-containing G protein-coupled receptor 4): enables, ISS; IEA; ISO
- Nrxn2 (neurexin 2): enables, ISS; IBA; ISO

Genes annotated directly: enables, IEA (126):
Adcyap1r1, Adgra1, Adgra2, Adgra3, Adgrb2, Adgrb3, Adgrd1, Adgre1, Adgre4, Adgre5, Adgrf1, Adgrf2, Adgrf3, Adgrf4, Adgrf5, Adgrg1, Adgrg2, Adgrg3, Adgrg4, Adgrg5, Adgrg6, Adgrg7, Adgrl1, Adgrl2, Adgrl3,
Adgrl4, Adgrv1, Antxr2, Calcr, Calcrl, Cd160, Cd247, Celsr1, Celsr2, Celsr3, Chrna1, Chrna10, Chrna2, Chrna3, Chrna4, Chrna5, Chrna6, Chrna9, Chrnb1, Chrnb2, Chrnb3, Chrnb4, Chrnd, Chrne, Chrng,
Crhr1, Crhr2, Epor, Fcer1g, Flt3, Fzd1, Fzd10, Fzd2, Fzd3, Fzd4, Fzd5, Fzd6, Fzd7, Fzd8, Fzd9, Gabra1, Gabra2, Gabra3, Gabra4, Gabra5, Gabra6, Gabrb1, Gabrb2, Gabrb3, Gabrd,
Gabre, Gabrg1, Gabrg2, Gabrg3, Gabrp, Gabrq, Gabrr1, Gabrr2, Gabrr3, Gcgr, Gfra3, Ghrhr, Gipr, Glp1r, Glp2r, Glra1, Glra2, Glra3, Glra4, Glrb, Gpr157, Htr3a, Htr3b, Il27ra, LOC100361204,
LOC120093062, Lrp8, Mrgprb13, Mrgprb2, Mrgprb3, Mrgprb3l, Mrgprb4, Mrgprb5, Mrgprx2, Mrgprx2l, Mrgprx3, Pth1r, Pth2r, Sctr, Smo, Spn, Spnl1, Spnl2, Taar5, Thbd, Tlr1, Tlr10, Tlr5, Tnfrsf8, Vipr1,
Vipr2

Genes annotated directly: enables, IEA; ISO (15):
- Itgb2 (integrin subunit beta 2)
- Chrna7 (cholinergic receptor nicotinic alpha 7 subunit)
- Cd72 (Cd72 molecule)
- Tlr4 (toll-like receptor 4)
- Plxnb2 (plexin B2)
- Mrgprx1 (MAS related GPR family member X1)
- Adgrb1 (adhesion G protein-coupled receptor B1)
- Cd27 (CD27 molecule)
- Il21r (interleukin 21 receptor)
- Trem2 (triggering receptor expressed on myeloid cells 2)
- Tlr3 (toll-like receptor 3)
- Itgal (integrin subunit alpha L)
- Tnfrsf11a (TNF receptor superfamily member 11A)
- Sema4d (semaphorin 4D)
- Tgfbr3 (transforming growth factor beta receptor 3)

Genes annotated directly: enables, IBA (51):
Cd300le, LOC134478917, Lmbr1, Ly75, Lair1, Mrc2, Cd300c2l1, Ncr1, A1bg, Antxrl3, Pilrb1l1, Klri2, Cd300ldl1, Rdh13, Pilrb2l5, Cd300a, Trem3, Fcrl2, Antxrl1, Cd44, Tarm1, Klrh1, Igsf1, C10h17orf99, LOC134481329,
Kremen2, Nrxn3, Klri1, Cd300lg, Cd300lf, Kir3dl1, Fcrla, Clec1a, Fcrl6, Cd300ld, A1bgl1, Pigr, Pecam1, Antxrl2, Pilrb1, Tnfrsf19, Lilrb4, Pilrb2l7, Fcrlb, LOC134481331, Fcmr, Klrc1, Gp6, Pla2r1, Clec2m,
Kremen1

Genes annotated directly: enables, IBA; ISO (5):
Havcr2, Nrxn1, Antxr1, Fcamr, Trem1

Genes annotated directly: enables, ISO (17):
Pdcd1 Clec1b Sema6a Erbb3 Cd69 Eda2r Klrb1 Bmpr1b Ryk Lyve1 Cr2 Cd7 Cd8a Clec12a Erbb2 Sele Egfr
